# catecholamine biosynthetic process (GO:0042423)

Organism: Rattus norvegicus
Source: miEAA, GO Annotations indirect mature

microRNAs (1):
rno-let-7d-5p
